Organism: Macaca mulatta
Source: Gene Ontology annotations
Aspect: biological process
Evidence codes: IEA electronic annotation

Genes annotated directly (3):
- LOC106996466: involved in, IEA
- A0A1D5QFT2: involved in, IEA
- BTNL8 (butyrophilin like 8): involved in, IEA

GO term: extrathymic T cell selection
The process of T cell selection that occurs in extrathymic locations, often resulting T cells of distinct specificities from those selected in the thymus.
Identifier: GO:0045062
Synonyms: extrathymic T lymphocyte selection; extrathymic T-cell selection; extrathymic T-lymphocyte selection
Parent terms: is a T cell selection; part of extrathymic T cell differentiation
